Cell type: Cancer stem cell, Liver, Colorectal Cancer
Species: Homo sapiens
Database: CellMarker 2.0
Papers: Immunohistochemical detection of cancer stem cell related markers CD44 and CD133 in metastatic colorectal cancer patients. BioMed research international 2014 (PMID 24864242) | Cancer Stem Cell Markers Are Associated With Distant Hematogenous Liver Metastases But Not With Peritoneal Carcinomatosis in Colorectal Cancer. Cancer investigation 2015 (PMID 26068177) | [Prognostic biomarkers for metastatic colorectal cancer]. Der Pathologe 2016 (PMID 27638531)
Tissue: Liver
Condition: Colorectal Cancer

Marker genes (3):
- CTNNB1 (catenin beta 1): experiment (PMID 26068177)
- PROM1 (prominin 1): reported as CD133; experiment (PMID 24864242, 26068177, 27638531)
- CD44 (CD44 molecule (IN blood group)): experiment (PMID 24864242, 26068177, 27638531)
